# Monkeypox virus Zaire-96-I-16 Kelch-like protein (gene: C9L)

Organism: Homo sapiens
Source: Enrichr library Virus-Host PPI P-HIPSTer 2020
Set type: human proteins that interact, or are predicted to interact, with a virus or viral protein
Resource: http://phipster.org/

Genes (248):
VCPIP1, ZBTB4, FBXW5, ISG15, ZBTB16, UBB, ZBTB17, ZBTB39, STAT1, BTBD18, YWHAQ, ZBTB2, KLHL31, RABEPK, APP, KLHL8, KBTBD3, KCNG3, KLHL29, LZTR1, KLHL21, HOXB2, ELAVL1, BTBD7, RAPH1,
MKLN1, HSPA4, KLHL5, BAG3, KBTBD7, SANBR, BCL6B, KLHL7, WNK2, ZBTB7B, KLHL17, YWHAH, SLX4, ZBTB14, KLHL27, KLHDC10, VCAM1, SFN, PATZ1, KCNA6, HCFC2, KCNC4, SPOP, ZBTB38, KLHL22,
ZBTB42, ITGA4, KCTD2, KCTD12, YWHAG, GMCL2, SHKBP1, VARS1, HSPA5, KLHL1, ZBTB46, ZBTB45, CDK2, ARL13A, ZBTB41, IBTK, BCL6, BTBD9, ZBTB11, ZBTB37, ZBTB49, BTBD19, KCNRG, BTBD16, ZBTB20,
UBC, KCNC1, KLHL26, ASB18, RAB1A, KLHL11, KCTD14, GSK3B, KLHL9, RCBTB1, ARF6, KLHL6, KLHL40, BTBD2, BRCA1, BTBD3, KLHL14, CD1D, KLHL15, ARL1, ZBTB3, ZBTB40, BTBD8, ZBTB26, ZBTB9,
UBD, FBXO15, KLHDC8B, RAB1C, YWHAZ, KBTBD2, NACC2, KLHL28, HIC1, ESPN, KLHL42, KBTBD13, EGFR, ZBTB21, CCIN, GMCL1, ZBTB5, ZBTB1, KLHL25, KLHL30, KLHL32, ZBTB43, ZBTB8A, PSMD1, KCTD8,
BTBD1, VHL, KLHL4, KLHL10, ATRN, SRPK2, RAB9B, WASF1, ZBTB35, ZBTB6, SRC, KLHL38, KLHL41, KLHDC4, ABTB2, KLHDC3, SQSTM1, FBXO16, CSNK2A1, TRIB3, KCTD4, RAB18, PCNA, KLHL2, BACH2,
ZBTB8B, ABTB1, ZBTB44, KLHL13, FBXO3, IVNS1ABP, YWHAB, GRB2, ZBTB34, BTBD17, RAB37, ZBTB12, RCBTB2, KLHL18, KBTBD11, GZF1, KLHDC1, CUL1, ZBTB48, GAN, ZBTB7C, VHLL, CALR, HGS, KBTBD6,
KCND1, ENC1, KLHL34, YWHAE, KEAP1, FBXO36, ZBTB18, SUMO1, ZBTB10, NACC1, KLHL35, KBTBD4, EP300, SUMO2, KCTD6, KCNF1, ZBTB47, KLHL24, HSPA8, FBXO21, ZBTB24, DTX3, SPOPL, FN1, KLHDC8A,
TRAF5, KCTD13, RHOBTB3, KLHL33, KCNG2, KLHL3, FBXL14, ESR1, NEDD8, FMNL1, KBTBD8, TP53, KLHL20, KLHL12, RHOBTB2, RHOBTB1, KCTD21, HIC2, CTNNB1, KCNB2, ZBTB25, PRKAB2, HCFC1, RPS27A, TRIM28,
ZBTB33, KBTBD12, LGALS3BP, KCNS3, BACH1, PRKAA1, RAD23B, ABTB3, KCNB1, KCTD16, BTBD6, KCTD3, MEGF8, KLHL23, KCNG1, ZBTB22, ZBTB7A, PFAS, MYNN, ZNF341, PRKAB1, KLHL36, KCTD10
